diffuse gastric cancer
Saccharomyces cerevisiae S288C, Alliance of Genome Resources disease annotations

A stomach cancer that is characterized by development of diffuse (signet ring cell) gastric cancer underneath the stomach lining.

Identifier: DOID:0080763
Parent terms: is a stomach cancer
Evidence codes: IEA electronic annotation

Associated genes (1):
- CDC15 (serine/threonine protein kinase CDC15): implicated via orthology, IEA based on MAP3K1 (Hsa)
